metal resistance: increased (mercury(2+))
Saccharomyces cerevisiae S288C, Saccharomyces Genome Database phenotype annotations

Parent terms: is a metal resistance: increased

Genes whose perturbation gives this phenotype (8):
- STB5 (Stb5p): null, classical genetics, resistant to HgCl2 PMID:18394190
- SIT4 (type 2A-related serine/threonine-protein phosphatase SIT4): null, classical genetics, resistant to HgCl2 PMID:18394190
- FET4 (Fet4p): null, classical genetics, resistant to HgCl2 PMID:18394190
- ZRT3 (Zn(2+) transporter ZRT3): null, classical genetics, resistant to HgCl2 PMID:18394190
- SMF1 (divalent metal ion transporter SMF1): null, classical genetics, resistant to HgCl2 PMID:18394190
- KAP122 (Kap122p): null, classical genetics, resistant to HgCl2 PMID:18394190
- MSR1 (arginine--tRNA ligase MSR1): null, classical genetics, resistant to HgCl2 PMID:18394190
- SMF2 (divalent metal ion transporter SMF2): null, classical genetics, resistant to HgCl2 PMID:18394190
